# ZNF362 (zinc finger protein 362)

Organism: Homo sapiens
Source: ChEA3 tissue library, brain
Content: genes co-expressed with the factor in samples of this tissue

Co-expressed genes (300):
TTYH3, H1-10, SF1, MAZ, MARCKSL1, PRRC2A, DBN1, FSCN1, CNIH2, PBX2, EFNA2, AGRN, CNTFR, TNRC18, DPYSL5, ARHGAP33, FADS2, NOTCH3, PLPPR3, CUL7, IGLON5, SF3A2, ZMIZ1, SBK1, TRIM28,
EEF2, FBN3, KHSRP, RAI1, DMPK, PRKCSH, SRRM2, SEMA6C, FASN, PRR12, KDM6B, PRR36, LLGL1, JUP, FBXL19, TMEM132A, CDH24, OBSL1, DCHS1, CNOT12, ZNF865, U2AF2, ATXN2L, PLXNA1, APC2,
PTPRS, CHERP, BAG6, CELF3, SGTA, SCRIB, BTBD2, FIZ1, ISYNA1, POLR2A, FUS, UBA1, CAMSAP3, IGSF3, NYNRIN, CPSF1, GNB2, ANO8, CARM1, B4GALNT4, CACNG7, NLGN2, STRN4, CTXN1, ZMIZ2,
SCAF1, ILF3, ZNF358, CELSR2, EVL, SREBF2, VANGL2, ATN1, DCAF15, RAB11B, GNAS, PTPRF, ZNF703, LRRC4B, PTOV1, PTMS, CACNG4, GPSM1, SCGB2A2, SSBP3, PLXNB2, PHF2, PPDPF, GIGYF1, MMP15,
LTBP4, SDC3, GRAMD1A, H1-0, SEMA3F, COL26A1, TMEM259, SLC35E2B, SLC25A29, DDR1, SRC, CIC, HCFC1, HNRNPUL1, COL18A1, FAM171A2, DAG1, CACNA1H, FZR1, GNAI2, CHD3, HS6ST1, ADAMTS10, GPS1, GOLGA2P7,
ULK1, TBC1D16, TEAD3, SELENON, PRRT4, WDR86, HSPG2, KB-1269D1.8, SUPT5H, HNRNPUL2, RNF44, PTK7, PALM, TCF3, CTB-60B18.23, IRF2BP1, DLGAP4, ZBTB12, MN1, NECTIN1, GAA, TUBB3, MAGED4B, LMNB2, ADAMTS7,
OPRPN, BAHCC1, TUBB2B, GPR45, LDB1, PRRC2B, LAMA5, DPYSL3, MEGF6, VSTM2L, EWSR1, BASP1, AP3D1, ARF5, ZC3H3, ABL1, SKI, SULF2, CRB2, GATA3, GRIN2D, KIF21B, CELSR3, CCAR2, WNT6,
GNB1, AKAP8L, IGF2, PCBP4, MIDN, PLXNB1, NOTCH1, DOK4, DYRK1B, CSNK1E, PIK3R2, SGSM3, BCL9L, TESK1, OLFM2, TAF1C, TELO2, GPC2, WIZ, ZFTA, BCAM, GTPBP1, INTS1, PLCG1, NDST1,
PIGQ, RAPGEF1, SEPTIN9, PRXL2B, CROCC, GRIK5, AKT1, TRAF7, MAGED4, SMARCA4, ERBB2, SMPD3, PLD3, MGRN1, ZNF316, GANAB, SMARCB1, MTND4P29, RCOR2, CADM4, LRCH4, ADGRG1, KRT8, SBF1, ANKRD13B,
MLLT1, ZC3H7B, SCARF2, FOXP4, ACIN1, STARD3, ISLR2, PKN1, DVL1, LRP3, DOT1L, HNRNPL, EHMT2, CBARP, SRCAP, SYMPK, NOVA2, CSNK1D, ADGRL1, RAVER1, DMWD, MATCAP1, VPS37D, ZSWIM4, DSP,
NUTM2HP, ZFAND3, GSK3A, HDAC10, SNRNP70, EFNB3, TAF15, CNOT3, SDK1, UTS2R, KMT2B, PODXL2, NUMA1, BSG, PTPN23, CLDN6, ANKRD63, SLC7A5, ARF1, C1QL4, AHDC1, MDFI, DGCR2, RP11-206L10.2, FBRSL1,
KRT18, NDOR1, PITPNM1, MDK, CLCN7, ATXN7L3, SEC16A, MEGF8, SPINT1, DACT1, SYNGAP1, NT5DC2, AC138035.3, CENPB, KANK4, FBRS, RP11-183C12.1, CABIN1, RGL2, MAST2, PLPPR2, ZNF853, TSC2, LYPD6B, EPN1
